Organism: Homo sapiens
Source: DGIdb

Targets (5):
- CASP7 (caspase 7): DTC
- CYP2C19 (cytochrome P450 family 2 subfamily C member 19): DTC
- EDNRB (endothelin receptor type B): inhibitor; GuideToPharmacology
- KAT2A (lysine acetyltransferase 2A): DTC
- USP1 (ubiquitin specific peptidase 1): DTC

Compound: IRL 2500
